GO term: mitochondrial respiratory chain complex IV assembly
Species: Rattus norvegicus
Database: Gene Ontology annotations
Description: The aggregation, arrangement and bonding together of a set of components to form respiratory chain complex IV (also known as cytochrome c oxidase) in the mitochondrial inner membrane.
Identifier: GO:0033617
Synonyms: mitochondrial cytochrome c oxidase assembly; mitochondrial cytochrome c oxidase complex assembly
Parent terms: is a respiratory chain complex IV assembly; is a mitochondrial respiratory chain complex assembly
Aspect: biological process
Evidence codes: IBA biological aspect of ancestor; IEA electronic annotation; ISO sequence orthology; ISS sequence or structural similarity

Genes annotated directly (14):
- Coa8 (cytochrome c oxidase assembly factor 8): involved in, ISS; ISO
- Coa4 (cytochrome c oxidase assembly factor 4 homolog): involved in, IEA
- Taco1 (translational activator of cytochrome c oxidase I): acts upstream of or within, ISO
- Smim20 (small integral membrane protein 20): involved in, IEA; IBA; ISO
- ENSRNOG00000070717: involved in, IEA
- Cox16 (cytochrome c oxidase assembly factor COX16): involved in, IBA; IEA; ISO
- Fastkd3 (FAST kinase domains 3): involved in, ISS; ISO
- Cox18 (cytochrome c oxidase assembly factor COX18): involved in, IBA; ISO
- Cox14 (cytochrome c oxidase assembly factor COX14): involved in, ISS; IBA; IEA; ISO
- Coa3 (cytochrome C oxidase assembly factor 3): involved in, IEA; IBA; ISO
- Pet100 (PET100 cytochrome c oxidase chaperone): involved in, IEA; IBA
- Timm21 (translocase of inner mitochondrial membrane 21): involved in, ISS; IEA; ISO
- Surf1 (SURF1, cytochrome c oxidase assembly factor): involved in, ISS; ISO
- Sco1 (synthesis of cytochrome C oxidase 1): acts upstream of or within, ISO | involved in, ISO

Genes annotated directly: involved in, IEA; ISO (7):
- Cox20 (cytochrome c oxidase assembly factor COX20)
- Cox17 (cytochrome c oxidase copper chaperone COX17)
- Coa7 (cytochrome c oxidase assembly factor 7)
- Tmem223 (transmembrane protein 223)
- Cep89 (centrosomal protein 89)
- Cox11 (cytochrome c oxidase copper chaperone COX11)
- Uqcc6 (ubiquinol-cytochrome c reductase complex assembly factor 6)

Genes annotated directly: involved in, ISO (8):
Bcs1l, Cmc1, Coa6, Cox19, Pet117, Pnkd, Stmp1, Uqcc5
